negative regulation of RNA splicing
Mus musculus, miEAA, miRPathDB GO Biological process mature

microRNAs (3):
mmu-miR-222-3p mmu-miR-206-3p mmu-miR-1a-3p
